Organism: Danio rerio
Source: Alliance of Genome Resources curated wild-type expression
Aspect: zebrafish anatomy

Genes expressed here (16):
- ascl1b (achaete-scute family bHLH transcription factor 1b): (Segmentation:1-4 somites, RNA in situ); (Segmentation:10-13 somites, RNA in situ); 1 more
- dla (deltaA): (Segmentation:10-13 somites, RNA in situ); (Segmentation:1-4 somites, RNA in situ); 1 more
- elavl3 (ELAV like RNA binding protein 3): (Segmentation:5-9 somites, RNA in situ)
- hpdb (4-hydroxyphenylpyruvate dioxygenase b): (Segmentation:14-19 somites, RNA in situ)
- id1 (inhibitor of DNA binding 1, HLH protein): (Segmentation:5-9 somites, RNA in situ)
- jag1a (jagged canonical Notch ligand 1a): (Segmentation:10-13 somites, RNA in situ); (Segmentation:1-4 somites, RNA in situ); 1 more
- neurod4 (neuronal differentiation 4): (Segmentation:5-9 somites, RNA in situ)
- neurog1 (neurogenin 1): (Segmentation:1-4 somites, RNA in situ); (Segmentation:10-13 somites, RNA in situ); 1 more
- onecutl (one cut domain, family member, like): (Segmentation:5-9 somites, RNA in situ)
- pcdh18a (protocadherin 18a): (Segmentation:5-9 somites, RNA in situ)
- rgs6 (regulator of G protein signaling 6): (Segmentation:14-19 somites, RNA in situ)
- sb:cb176 (sb:cb176): (Segmentation:10-13 somites, RNA in situ); (Segmentation:5-9 somites, RNA in situ); 1 more
- si:dkey-204f11.66p (si:dkey-204f11.66, pseudogene): (Segmentation:14-19 somites, RNA in situ)
- syne2b (spectrin repeat containing, nuclear envelope 2b): (Segmentation:5-9 somites, RNA in situ)
- tfap2b (transcription factor AP-2 beta): (Segmentation:10-13 somites, RNA in situ); (Segmentation:5-9 somites, RNA in situ); 1 more
- zic2a (zic family member 2 (odd-paired homolog, Drosophila), a): (Segmentation:1-4 somites, RNA in situ); (Segmentation:10-13 somites, RNA in situ); 1 more

Structure: primary neuron hindbrain
Identifier: ZFA:0000821
Synonyms: primary neurons hindbrain
Parent terms: is a primary neuron
